# spermatogenic failure 20

Organism: Mus musculus
Source: Alliance of Genome Resources disease annotations
Evidence codes: IEA electronic annotation; TAS traceable author statement

A spermatogenic failure that is characterized by autosomal recessive inheritance of sperm flagellar morphological abnormalities that has material basis in mutation in the CFAP44 gene on chromosome 3q13.

Associated genes (1):
- Cfap44 (cilia and flagella associated protein 44): implicated, TAS (Cfap44<em1Fzh>) PMID:28552195 | implicated via orthology, IEA based on CFAP44 (Hsa)

Identifier: DOID:0070166
Synonyms: SPGF20
Parent terms: is a autosomal recessive disease; is a spermatogenic failure
